# BHY

Organism: Homo sapiens
Source: Harmonizome dataset CCLE Cell Line Gene Expression Profiles
Set type: cell line
Association: gene-cell line associations by differential expression of gene across cell lines
Measurement: gene expression by microarray

Oral squamous cell carcinoma cell line. (BRENDA Tissue and Enzyme Source Ontology, BTO_0004588)

High expression (459):
L3MBTL1, SLC30A7, SLC71A1, ATP2A2, ACER3, TM9SF4, PDZD2, ENTPD4, RBMXL1, HAS3, AMY2B, LOC100131564, RPAP2, FGFBP1, PKN2, GLMN, GANAB, RICTOR, MIR23AHG, DHCR7, FYB1, TRIM5, ZNF337, SUGT1P1, GSDMC,
B4GALT5, SLC25A28, HSD17B3, MAVS, SERINC3, LDLR, SASS6, TMEM41B, FNBP4, RNPC3, ZNF514, FBXO4, LOC100505912, GBP1P1, COL28A1, HM13, MIR205, HMGCS1, ZFYVE27, LOC100132356, CDH3, C1RL-AS1, TSHB, DNAAF9, ACSS2,
DBT, PPP4R4, DPH7, SLC35A3, BTBD8, ALS2CL, SUSD6, ANO9, STX16, P2RY6, RHCG, HELZ2, NEAT1, GPCPD1, LRRC8D, COL17A1, LRRC39, SERPINB1, AHSA2P, GTF2B, DNHD1, SLC8B1, ASXL1, IRF6, ATG12,
MSMO1, SAMD9, XDH, CMTM6, SIRT3, SCD, SCGB1A1, C9, THBD, CNTN1, TRIM66, SLC16A1, RAD9A, SLC1A3, FCHSD1, MIR205HG, KRT17, KRT32, S1PR5, OAS3, SREBF2, LOC153684, LINC00479, ERCC6L2, ATRN,
ID1, ITCH, SLC22A13, OSMR, CD82, IFNB1, GUSBP1, SLC22A1, APOBEC3A, SLC9A8, GBP4, HES2, INTS4, DROSHA, CNBD1, ITGB4, DHX58, LINC00173, ACCS, TRIM56, FADS3, NIPBL, LOC143188, LOC100506718, NPIPB15,
USP35, MICAL2, PARP12, PIGU, TRIM21, PROM2, SH3PXD2A, DLG1, CPZ, ZNF133, ANO1, RSF1, PTDSS2, DTX2, TUBGCP6, CCDC142, WSB1, SGMS1, TMEM267, ARHGEF4, LAMC2, PI3, RTCA, TMEM185A, KRT15,
LRSAM1, SEMA4B, PARP9, BLCAP, LAMA5, SIN3B, LOC644656, ZNF767P, LRRC8C-DT, SYCP1, SLC39A2, TRMT13, CARD10, SLC6A15, AGBL2, EMSY, RDH11, TNFAIP2, IFIT2, DDR1, VMP1, GJB5, POFUT1, ABTB3, IL36G,
APBB3, POLM, RWDD3, ZNF440, MPZL2, LOC145474, BDKRB2, ALG8, PCED1A, TLL2, CSTF3, REEP4, ABCC10, MIR646HG, MMP28, WFDC5, COPB1, KCP, RNF207, SLC35H1, ICAM5, PCNX1, ZDHHC13, PTPN12, VEZT,
ZNF224, LOC100289230, RSAD2, NRBP2, MIGA2, NF1, DSG3, RRBP1, NR2C1, MAST4, MMRN2, ATL2, CTTN, INPP5E, ADRB2, P2RY2, CASTOR1, HSD17B12, IL1RAP, AMOTL1, ARHGEF37, KRT6C, IFNE, TMEM138, ZNF436-AS1,
LRRC8A, PLCH2, RBM4, PLXNB2, ZBTB35, GPR156, AQP3, IRF9, SHFL, NADSYN1, ARAP1, TMEM154, PARP14, SEC24C, CELSR2, PIGG, LOC100129550, SSH3, MAPKBP1, MMP1, PPP4R1L, LOC100270804, ZDHHC8, AHNAK, DPYD,
C10orf55, EPHA1, TRIM22, NAA40, MICALL1, SOX7, TKFC, PSEN1, BCAR3, COX6B2, KRT9, ATAD1, KYAT1, PAK1, MAN1B1, DDX11, KRT5, SAMD8, LINC00294, TNNT3, GOLGA1, TMEM106A, SLC25A37, TTC14, LUZP1,
LOC729296, CATSPER2, SLC15A3, LTBR, FHIP2B, KRT16, MARK3, APOL6, COL7A1, VNN3P, SIRPB2, TRAF6, GATD1, RPRD1B, NDFIP2, SLC13A3, SMAD3, SQLE, IL1B, PPM1J, CHTF18, TPCN1, CRIPAK, SLC37A2, DUSP7,
SLC47A2, NUP155, ERAP2, FLJ37201, KCNN4, CELSR1, KRTAP2-4, SLC2A9, ACACA, STK35, RAPGEF3, ARSI, OSBP, CILP2, SLC27A1, MEGF6, IRF7, DPAGT1, SLC44A2, PCNX3, KCNJ5-AS1, WNT10A, PRKAA1, CERS3, IL4R,
LPCAT4, OAS2, PTPRF, LOC100506731, KCNQ1OT1, FAM193B, FRYL, ENTPD6, CIMAP1B, IRF1, TTBK2, GFI1, ADGRA3, RILPL1, ENTPD3, SLC52A3, DSC3, EPHX4, OFCC1, HS3ST1, CRELD1, ERAP1, COL4A6, TAPBP, DLK2,
RASGRF1, SPCS2, MMP10, ITPRIP, FGD6, SPINK5, ZNFX1, OAS1, ZNF341, DHRS7, SRPX2, BTAF1, LPAR3, CLCA4, BARX2, LRRC8C, PRNP, TLR2, CCDC18, CPLANE1, CHD2, TSKU, MSS51, MOB3C, SBF2,
MYO1B, GM2A, TRIM52, TPBG, ELMO3, RHBDF2, PTPN3, SPIN4, ZC3HAV1, MRGPRX3, TRAF2, BNC1, PDP1, MAP3K9, CD47, ZNF488, SS18L1, C1QTNF3, TMTC3, KCTD21, CEP290, RUFY2, UVSSA, APLP2, C4orf36,
ATG16L2, TRIM44, DDX60, MAN2A1, SAMD9L, ZNF621, SPATA6L, TINAGL1, ATF7IP, SALL4, ZNF22-AS1, LAMB3, IL1A, TMEM168, WDFY2, F3, RIGI, SLPI, HCG27, SERPINB4, SSH1, OGT, PTHLH, NINL, CASP1,
PEDS1, INTU, PDPN, ZNF577, TNFRSF25, JAG2, ITGA6, S100A8, BTN3A3, SCEL, JAK2, SERPINB3, IGFL1, IRX4, UNC5B, FLJ31104, KRT6A, CLNS1A, CDH26, CAPRIN2, NGFR, DENND2B, TP63, RSRP1, APMAP,
ARTN, SUN2, SPRR1B, ELOVL3, ZGPAT, TMCC3, PPFIA1, ADGRF4, CCNL2

Low expression (548):
TRAPPC2L, MRPL54, MRM3, COX4I1, CSDE1, RABL3, NAA38, ZNF668, TIMM17A, CISD2, TXNL4A, IER3IP1, UFC1, ASNSD1, TAS2R9, HSD17B10, TXNL1, NIFK, U2AF2, TRMT10A, MRPL9, PSMB4, UQCR11, C2orf76, EIF4E,
C18ORF21, HAX1, RNF187, SEPHS1, EPC2, PTGES3, STYXL2, CACYBP, PFDN5, ERCC8, HDHD2, CDK4, LAMTOR3, NSL1, TSN, WDR7, TSNAX, PMVK, SMAD2, NACA4P, RNF41, MRPS9, GATA5, CHMP1A, APRT,
PSMD4, AKAP14, VGLL2, SCGB1D1, ATF1, MRPL57, FBXO28, B9D2, KRCC1, RAB21, PCBP1, ARL5A, RNF217-AS1, THAP1, TPGS2, LCE2B, PSMD14, HDDC2, ZNF536, HMGB1, SUMO1, SRSF7, HNRNPA1, PSMD8, NDUFB11,
CHCHD2, NDUFA11, UBTF, ATP5F1A, STARD7, DEDD, LOC100506371, BCAS2, CENPS, COPS9, USP10, JTB, UBE2Q1, ILF2, PPM1D, COPZ1, POLR1G, HDAC2, BANP, XTBD1, NACA2, TRAPPC5, FH, GARIN3, MRPL58,
DESI2, SNRNP27, LANCL2, CLPP, NABP2, GPATCH4, SIKE1, C1D, XRCC5, UTP11, ZC3H18, CA5BP1, RABIF, TPGS1, SARNP, PSMC4, ATP5MC2, ARLN, VCF2, SNAPIN, RPL13, CCT6A, EMC8, BPNT1, RGS7,
ALDH9A1, HSDL1, HIKESHI, ANKRD39, RPL14, RPL15, GTF3A, FECH, SS18, METTL13, MBD3, CCT3, ZFX, TOE1, PRDM6, SLC9C2, SRM, CBX8, SGTA, NUP133, CCDC38, ZNF687, TSNAXIP1, ATP5PO, SEPHS2,
DNM3OS, RNF2, HSPBP1, SAE1, PMF1, ATMIN, CST9L, CREM, RSL1D1, TARBP2, COX7C, NRF1, MAIP1, ENY2, PEBP1, MRPL30, SETD9, PGRMC2, LYSMD1, TRIAP1, COX5B, TIMM44, STXBP4, DCPH1, DUSP12,
CACNA1D, CFAP298, MRPL47, GPR143, LY6G6D, OR1Q1, MRPL13, ADRA2A, IFT88, KRTAP4-4, UBE2M, COX14, MATR3, PPP1R2C, SOD1, DAZAP1, PAK2, NDUFC1, DBI, LAMTOR2, GIMAP7, EMC10, H2AZ1, RNF25, TFB2M,
MICOS10, SNHG29, FARS2, SP3, MRPL39, ZNF511, DLGAP1, CABP7, MRPL44, PNPLA1, KHSRP, IWS1, FBXO31, GLRX2, UBL7, HNRNPU, ECHS1, HAUS1, MAP1LC3B, EFCAB12, MYBPC2, NDUFAB1, SKIC8, POLR2I, NENF,
CWC27, PENK, RWDD1, RPS27L, ACSF3, SETMAR, NDUFS2, CAV3, CDC73, LOXHD1, HSPA9, COPS3, GABARAP, UQCRB, FUNDC1, SRSF3, MYG1, SEC11C, FXN, NUCKS1, PRR22, PLAC8L1, FMC1, USP16, RMND1,
PEF1, CLEC10A, NAF1, GREM2, PPP4C, FSAF1, MGAT5, COP1, DNAJC27-AS1, KLHDC4, RCHY1, EEF1AKMT1, GRSF1, ARF3, COPS4, POP7, COMMD1, GFRA4, POPDC2, LSM5, TRPC6, ASB8, NDUFB3, MRPL55, FUT9,
KCTD6, PPP1R7, NUDT5, ELAVL1, HINT1, MYOM1, C8orf33, EIF5A, SDAD1, CEP20, SSB, MYL6B, MRPS23, CDC34, MYBPC1, COX7A2L, MZT2B, LYPD4, USE1, IGLV2-14, USF2, NUDT16L1, TSR2, SAP30, POLR2E,
SPRTN, SMAP2, ACBD6, TSFM, EID2, LYRM2, TIMM10, TNS2, NME1, DCLRE1B, THADA, GINS2, RBM8A, ASF1A, SPA17, ANP32E, MED4, HDGFL2, R3HDM1, IQSEC3, SF3B5, UROS, PYM1, LSM1, AP2S1,
HNRNPA0, SLC16A9, SDE2, FXYD7, PPEF1, RAD51C, RLN3, LLPH, LSM10, NECAB1, TBCE, GABRR2, JPT1, CHRAC1, DNAJC19, GRB2, RAD21L1, ELOB, PI4KB, MLNR, DRC5, ABCC6, CCT2, PSMC5, ACMSD,
DNAI4, ACOX2, NDUFAF4, HIGD1A, PPP1R8, MSRB2, SIMC1, SLC5A8, FAAP20, DOC2A, ATP5MG, MRPL27, NDUFS5, LOC100507353, ATP6V0E2, UBR3, BRK1, VPS35L, SEPTIN1, COX20, ALKBH7, HNRNPC, NAA10, FAM168B, PNPLA7,
EFCAB6, FAHD1, SLC11A1, TXNDC17, BTF3P11, CHCHD3, NARS1, ACVRL1, TMEM14B, LSM3, ITGA11, ETF1, ATP23, MCRS1, HOTAIR, MMADHC, ZMYND10, NDUFB2, DNAH7, NDUFA3, PHF23, PCBP2, ILDR2, RFX1, TIMM8A,
DMAC2, PCDHAC2, SNRNP25, STMP1, CAMK1, RNF14, MYL6, ERH, UCMA, BBIP1, ZNF385D, TREX2, TIMM50, RNFT2, RBM15B, RPL13A, DNAI3, TDH, OR1C1, SRP14, NUBP1, TCF3, GON7, SNF8, CTXN1,
UBE2D2, MKRN7P, NYAP2, YEATS4, DHX9, RANBP3, ARG1, PDHB, DEF8, MRPS14, HES6, ST8SIA5, SGSM1, DUT, PPP1CB, NEGR1, NRAS, ARID1B, WNK2, AURKAIP1, DPM3, ZNF425, RXYLT1, RPRD1A, HUS1B,
SOX3, CYTH2, SNRPD2, CZIB, KATNAL2, C1orf50, LOC339593, ODC1, SNX3, CLDN11, CTPS1, SLC25A38, FYB2, CELF5, KRR1, NPY, PPP1R1A, POLR2K, TRMO, NDUFB10, FGD5-AS1, PFDN2, C1orf53, HTR3A, CENPO,
SBK1, AQP4, LYRM1, SMARCA5, POLR2D, FDX1, NSF, MEA1, ELOC, INTS7, BOLA3, DDX25, SLITRK1, INO80E, LINC00290, UBL3, ANKRD13C, CNPY1, SPHAR, IMMP2L, ZNF546, E2F5, ZNF771, ENSA, SAP130,
MICOS13, COMMD3, WFIKKN1, SDHAF4, SPATA2L, CCDC30, MPC2, EIF2B3, DNAI2, PFDN1, ITGAL, GSTCD, SFXN1, RLBP1, BMP15, DUS3L, PIAS2, PRPF18, TMEM231, FAM171A1, FAIM, AVEN, LRCH2, MBTPS1, PEPD,
SVBP, ZC3H15, LIMS1, ANGEL2, CYB5R5, TAFA5, CIAO2B, MRPL33, METTL9, DRC7, PARK7, LOC100128288, DRC2, OPRPN, GAPDHS, RAD23A, GRIA4, EIF3I, NDUFS1, BUD31, CCDC32, PSMC2, SMIM43
